IMP dehydrogenase activity
Candida dubliniensis CD36, Gene Ontology annotations

Catalysis of the reaction: inosine 5'-phosphate + NAD+ + H2O = xanthosine 5'-phosphate + NADH + H+.

Identifier: GO:0003938
Parent terms: is a oxidoreductase activity, acting on the CH-OH group of donors, NAD or NADP as acceptor
Aspect: molecular function
Evidence codes: IEA electronic annotation

Genes annotated directly (1):
- IMH3 (IMP dehydrogenase): enables, IEA
